# troponin I binding

Organism: Dictyostelium discoideum
Source: Gene Ontology annotations
Aspect: molecular function
Evidence codes: IDA direct assay

Binding to troponin I, the inhibitory subunit of the troponin complex.

Genes annotated directly (1):
- calA (hypothetical protein): enables, IDA PMID:6259174; IDA PMID:6667031

Identifier: GO:0031013
Parent terms: is a cytoskeletal protein binding
